Transcription factor: RBPJL (recombination signal binding protein for immunoglobulin kappa J region like)
Species: Homo sapiens
Database: ChEA3 tissue library, other lower GI
Content: genes co-expressed with the factor in samples of this tissue

Co-expressed genes (300):
CA15P1 HS3ST4 RP11-813P10.2 RP11-14C10.2 CA15P2 GALR3 POU4F3 FTH1P20 RP11-544A12.5 RP11-712B9.5 SUMO2P10 RP11-439E19.6 RPL7P46 CTD-2017C7.3 TRBV28 ZNF75BP AC002056.3 EIF3IP1 RPS26P47 HNRNPA1P50 AC004840.8 RPL13AP23 TIMM8AP1 AC005086.3 NACAP8
CTD-2008P7.5 RPL21P11 LOXHD1 MIA-RAB4B RP11-538P18.1 RP11-641A6.5 LAGE3P1 RPSAP2 HNRNPKP5 RP11-715J22.1 RP11-340I6.6 RP1-99E18.2 DUTP5 RP11-640N20.9 AC092610.12 TRBV4-2 TRBV4-3 PAICSP5 ALDH7A1P1 RPS7P7 RP11-178D12.2 EEF1A1P20 AP000889.1 FBXO36P1 ST13P20
RPL12P30 RP11-529F4.1 MTCYBP23 PCGF7P MTCYBP24 U82695.5 CNOT6LP1 RPL35P9 MTCO3P11 RP11-112N19.1 YBX1P2 RP11-708L7.7 RP11-439A17.5 ALG1L8P DMRTC2 RP11-665C16.1 RHO GPX1P1 LLNLR-304A6.2 ILF2P1 RPL3P10 RPL30P13 RPS13P2 RP11-288G3.4 RP11-532F6.2
CTD-2518G19.1 UBE2CP3 HNRNPA1P69 PLEKHN1 RP3-403A15.1 RP11-388M20.7 SAMM50P1 ACRV1 FAM241B AC079776.4 FMO10P RP11-715L17.1 ZFYVE9P1 GARIN2 AC118758.1 RP1-47A17.1 EIF4A1P13 GOLGA6L3P OTOF RP11-12M9.3 SYT6 RAP1AP UBA52P7 ALG1L10P ZNF775
UPF3AP3 OR51E2 KRT18P9 RPL29P30 CTA-292E10.7 AC009133.23 CLDN9 RP11-570G20.1 TBX22 CYP7A1 AL023875.1 NUTM2HP RP11-349G13.1 RPS20P14 RPS2P6 OR1J2 RP11-536C10.1 HNRNPA1P15 RP11-80I15.1 AC073135.2 RP3-522P13.1 MED28P8 RNASE7 NPAP1P3 RPSAP11
AC008132.14 HSD17B1 RPL7AP65 TUBA3GP RP11-255I10.1 C10orf67 ZBTB12 CCL23 FOLR2 LTB4R IL23A CRHR2 AC006461.2 GGTA2P PMEL FAM120A2P FAR2P3 NPAS1 RP11-58E21.1 AC008268.2 RP11-411B6.6 RPS14P8 ABI3 RP11-193H5.7 AC007016.3
EXOSC3P1 RP11-983G14.3 PRB1 RGS20 PCDH11X DCLRE1B UBE2L5 FABP3 ANGPTL7 PCSK4 AC009237.11 RP11-295P9.2 ENPP7P5 AP000304.12 KANK3 RPL37AP1 OXER1 MOG LY86 GPX3 RP11-43P5.1 RAX2 RAB43P1 GAPDHP40 SHISAL2B
RP11-597G23.1 ASZ1 RPSAP26 RP11-529K1.3 RP11-8L18.2 PERM1 C1orf94 RPL21P17 ZNF768 ZBTB47 CBX3P5 KRT8P41 RP11-49K24.5 RP11-270M14.1 CYS1 RPL13P12 AC005822.1 RP11-820K3.3 COMMD9 TOP3BP1 ZNF628 UNGP1 RP11-159H22.1 RP11-203F10.6 CTD-2554C21.1
RP11-690D19.1 SLC4A11 TMUB1 PSORS1C1 CDC27P1 ASB15 RAB6D RP11-483K5.2 RPS8P10 CYB561D1 IPO4 NUCLEOLINP1 RPS3P2 SLC36A3 GAPDHP38 BSX SAP25 SCT RP11-83A24.1 APOM INF2 NRGN QRSL1P3 INS HOMEZ
HTR2C OTX2 TPO GTF2IRD1P1 LGMNP1 RBP4 RP11-629O4.1 RPS15AP11 NBPF25P SIRT6 GAPDHP1 MYL6P3 VEGFD DEFB4B COMTD1 SIGIRR PTF1A RP11-1217F2.1 RP4-673D20.3 SLC39A12 RP11-274E7.2 FCN3 SLC13A4 SRP54-AS1 RPL10P15
LZTS1 HOXD1 POLR3GP1 BUD13P1 LYPD2 COL11A2 RPL32P31 PNPLA3 MTCO3P12 HMGB1P8 ACADS MTCO1P15 TYW1B CHMP4BP1 TAF6L RP11-473P24.2 ZHX1-C8orf76 CCDC27 H3P44 RP11-424C20.2 CTD-2021A8.3 FTH1P10 SP2 RP11-44M6.3 CTRB2
CIROZ NEUROG1 ASCL2 SYCN CELA3A KIF4B RPUSD4 AMHR2 FGF11 ENO4 LGI1 SURF2 CTRB1 RPL5P25 GKN1 IFITM10 CLPS SCAF1 H2AC25 ADAMTS7P4 RP11-564A8.4 ZBTB17 NBPF17P RP11-439L8.2 RP11-555K12.2
